# exomer complex

Organism: Saccharomyces cerevisiae S288C
Source: Gene Ontology annotations
Aspect: cellular component
Evidence codes: IBA biological aspect of ancestor; IDA direct assay; IEA electronic annotation; IPI physical interaction

A protein complex that acts as a selective cargo adaptor mediating the selective transport of specific membrane proteins from the trans-Golgi network (TGN) to the plasma membrane.

Genes annotated directly (5):
- BCH1 (exomer complex subunit): part of, IDA PMID:17000877; IPI PMID:17000877; IBA; IEA
- BCH2 (Bch2p): part of, IDA PMID:17000877; IPI PMID:17000877; IBA; IEA
- BUD7 (exomer complex subunit): part of, IDA PMID:17000877; IPI PMID:17000877; IBA; IEA
- CHS5 (Chs5p): part of, IDA PMID:17000877; IPI PMID:17000877; IDA PMID:23000721; IBA
- CHS6 (Chs6p): part of, IDA PMID:17000877; IPI PMID:17000877; IDA PMID:23000721; IBA; 1 more

Identifier: GO:0034044
Parent terms: is a protein-containing complex; part of Golgi apparatus; part of trans-Golgi network transport vesicle
